Organism: Mus musculus
Source: Alliance of Genome Resources curated wild-type expression
Aspect: anatomical structure
Further genes annotated only to more specific terms: 1394

Genes expressed here (404):
- Ctss: (TS04, immunohistochemistry) PMID:20093401
- Mapk3: (TS04, western) PMID:30111536
- Fzd5: (TS04, RNA in situ) PMID:17576136
- Zcchc8: (TS04, immunohistochemistry) PMID:31747613
- Acvr1: (TS05, RT-PCR) PMID:9303341
- Khdc1a: (TS04, immunohistochemistry) PMID:20668163
- Yap1: (TS04, immunohistochemistry) PMID:19289085
- Sox2: (TS04, immunohistochemistry) PMID:12514105; (TS06, immunohistochemistry) PMID:28682643; 3 more
- Hoxc9: (TS04, RT-PCR) PMID:21567651
- Nelfe: (TS04, immunohistochemistry) PMID:36577375
- Cnih1: (TS05, RT-PCR) PMID:10022955
- H1f0: (TS04, immunohistochemistry) PMID:9499577
- Mdm2: (TS05, northern) PMID:8674108; (TS04, immunohistochemistry) PMID:18923161
- Hoxb9: (TS04, RT-PCR) PMID:21567651
- Cd2ap: (TS04, knock-in reporter) PMID:26142281
- Hdac2 (histone deacetylase 2): (TS04, western) PMID:18501342; (TS04, immunohistochemistry) PMID:18501342; 1 more
- Slc6a19 (solute carrier family 6 (neurotransmitter transporter), member 19): (TS04, immunohistochemistry) PMID:36611813
- Gata4: (TS05, immunohistochemistry) PMID:27292645; (TS06, knock-in reporter) PMID:30530745; 1 more
- Kcnk9: (TS04, immunohistochemistry) PMID:22419831
- Rpa2: (TS04, immunohistochemistry) PMID:26876348
- Rbm27: (TS04, RNA in situ) PMID:11839785
- Brd2: (TS06, immunohistochemistry) PMID:35264162; (TS05, immunohistochemistry) PMID:35264162
- Dppa4: (TS06, RNA in situ) PMID:16990585; (TS05, immunohistochemistry) PMID:34878123; 1 more
- Prkcz: (TS04, immunohistochemistry) PMID:18067887; (TS04, immunohistochemistry) PMID:18083014
- Wdr74: (TS04, immunohistochemistry) PMID:21799883
- Sin3a: (TS04, RT-PCR) PMID:26353893; (TS04, western) PMID:26353893; 2 more
- Eif1a: (TS04, immunohistochemistry) PMID:34405343
- Ctnna1: (TS04, immunohistochemistry) PMID:11071758; (TS04, immunohistochemistry) PMID:11025210
- Mtor: (TS04, immunohistochemistry) PMID:34013332
- Nop2: (TS04, immunohistochemistry) PMID:26632338
- Cers6: (TS04, knock-in reporter) PMID:26142281
- Oprk1: (TS04, immunohistochemistry) PMID:24855103
- Faf1: (TS04, western) PMID:28630100; (TS04, RT-PCR) PMID:28630100; 2 more
- Macroh2a1: (TS06, immunohistochemistry) PMID:23077180
- Klf4: (TS05, immunohistochemistry) PMID:29593216
- Mta3: (TS04, immunohistochemistry) PMID:20720167
- Blk: (TS04, immunohistochemistry)
- Espl1: (TS06, RNA in situ) PMID:11839785
- Ralgds: (TS04, RT-PCR) PMID:16580637; (TS04, immunohistochemistry) PMID:16580637
- Cdk12 (cyclin dependent kinase 12): (TS04, immunohistochemistry) PMID:26658019
- Ube3a: (TS04, RT-PCR) PMID:21233130
- Lyn: (TS04, immunohistochemistry)
- Pcsk1: (TS04, immunohistochemistry) PMID:16163737
- Lefty1: (TS05, RNA in situ) PMID:16580991; (TS04, RNA in situ) PMID:16580991
- Cox6b1 (cytochrome c oxidase, subunit 6B1): (TS04, immunohistochemistry) PMID:16291927
- Ezh2 (enhancer of zeste 2 polycomb repressive complex 2 subunit): (TS06, immunohistochemistry) PMID:35974030; (TS04, immunohistochemistry) PMID:35974030
- Ube2i: (TS04, immunohistochemistry) PMID:15237213
- Sumo2: (TS04, immunohistochemistry) PMID:34875212
- Eif4e: (TS04, immunohistochemistry) PMID:34013332; (TS04, western) PMID:34013332
- Rbfox2: (TS04, knock-in reporter) PMID:26142281
- Pcsk1n: (TS04, immunohistochemistry) PMID:16163737
- Il4ra: (TS05, immunohistochemistry) PMID:15919778; (TS04, immunohistochemistry) PMID:15919778
- Elavl1: (TS04, immunohistochemistry) PMID:15237213
- Obox5: (TS04, immunohistochemistry) PMID:37459895
- Oprm1: (TS04, immunohistochemistry) PMID:24855103
- Birc5: (TS05, immunohistochemistry) PMID:18337066
- Wapl: (TS04, immunohistochemistry) PMID:40804526
- Dppa2: (TS04, immunohistochemistry) PMID:34878123; (TS06, RNA in situ) PMID:16990585; 2 more
- Padi1: (TS04, immunohistochemistry) PMID:27929094
- Dvl2: (TS06, immunohistochemistry) PMID:17005174; (TS04, western) PMID:17005174; 3 more
- Spag1: (TS04, immunohistochemistry) PMID:27053660
- Stx2: (TS04, RNA in situ) PMID:15685636
- Yy1 (YY1 transcription factor): (TS06, immunohistochemistry) PMID:28682643; (TS04, immunohistochemistry) PMID:28682643
- Aplf: (TS04, immunohistochemistry) PMID:33277378; (TS04, RT-PCR) PMID:33277378
- Igfbp3: (TS04, RT-PCR) PMID:9093203
- Ccna2: (TS05, knock-in reporter) PMID:8988174; (TS04, immunohistochemistry) PMID:16809773; 2 more
- Xpo1: (TS04, immunohistochemistry) PMID:15237213
- Ell3 (elongation factor RNA polymerase II-like 3): (TS04, immunohistochemistry) PMID:37591949
- Eomes: (TS06, immunohistochemistry) PMID:36989113; (TS05, immunohistochemistry) PMID:33127892; 5 more
- Padi4: (TS04, immunohistochemistry) PMID:27929094
- Smn1: (TS04, immunohistochemistry) PMID:35848514
- Atp1b3: (TS04, immunohistochemistry) PMID:10837135
- Ctnnb1: (TS05, immunohistochemistry) PMID:15496516; (TS06, immunohistochemistry) PMID:17011554; 6 more
- H19: (TS04, RT-PCR) PMID:21233130
- Gja1 (gap junction protein, alpha 1): (TS04, western) PMID:10694746
- Pkd2: (TS04, RNA in situ) PMID:12062060; (TS04, RNA in situ) PMID:10781953
- Hoxa3: (TS04, RT-PCR) PMID:21567651
- Mt1: (TS04, RNA in situ) PMID:8824913
- Tpbg: (TS05, immunohistochemistry) PMID:15977177
- Eed: (TS04, immunohistochemistry) PMID:16680199
- Jun: (TS04, immunohistochemistry) PMID:18083014
- Tnks: (TS04, RT-PCR) PMID:32442396
- Map2k4: (TS04, immunohistochemistry) PMID:17214902
- Nanog: (TS04, immunohistochemistry) PMID:31204172; (TS04, immunohistochemistry) PMID:18653541; 19 more
- Slc16a7: (TS04, immunohistochemistry) PMID:18385447
- Ace2: (TS04, immunohistochemistry) PMID:36611813
- Aplp2: (TS04, immunohistochemistry) PMID:9707424
- Nudt21: (TS04, immunohistochemistry) PMID:36563685; (TS04, RT-PCR) PMID:36563685
- Srsf2: (TS04, immunohistochemistry) PMID:37252988
- Bcl2l10 (Bcl2-like 10): (TS04, immunohistochemistry) PMID:36341977
- Fgfr4: (TS04, RT-PCR) PMID:9771645; (TS04, immunohistochemistry) PMID:11071758
- Slc6a4: (TS04, RT-PCR) PMID:15858217
- Krt19: (TS04, RT-PCR) PMID:21233130
- Cbx5: (TS04, RT-PCR) PMID:22622086
- Snai2: (TS04, immunohistochemistry) PMID:25092544; (TS05, immunohistochemistry) PMID:25092544
- Fgfr2: (TS04, RT-PCR) PMID:17913785; (TS04, RT-PCR) PMID:9771645; 1 more
- Mir302d: (TS04, RT-PCR) PMID:18710938
- Bysl: (TS05, immunohistochemistry) PMID:17055491; (TS04, immunohistochemistry) PMID:17055491
- Nlrp5: (TS04, western) PMID:18057100; (TS04, western) PMID:18804437
- Tnks2: (TS04, RT-PCR) PMID:32442396
- Myh10: (TS04, RT-PCR) PMID:33871354; (TS04, immunohistochemistry) PMID:33871354
- Zbtb33: (TS06, RT-PCR) PMID:17005174; (TS04, RT-PCR) PMID:17005174
- Folr2: (TS04, immunohistochemistry) PMID:27122634
- Sco1: (TS04, immunohistochemistry) PMID:20864674
- Fgf4: (TS04, immunohistochemistry) PMID:11071758; (TS04, immunohistochemistry) PMID:11076765
- Exosc1: (TS04, immunohistochemistry) PMID:37940010
- Psmc4: (TS04, immunohistochemistry) PMID:15237213
- Supt5: (TS04, immunohistochemistry) PMID:36577375
- Tgfb1: (TS04, immunohistochemistry) PMID:1577201
- Slc4a8: (TS04, immunohistochemistry) PMID:42203519
- Dvl1: (TS05, immunohistochemistry) PMID:17005174; (TS04, immunohistochemistry) PMID:17005174; 3 more
- Chd1: (TS04, immunohistochemistry) PMID:26092847
- H2ax: (TS04, immunohistochemistry) PMID:26876348
- Folr1: (TS04, immunohistochemistry) PMID:27122634; (TS04, western) PMID:27122634
- Noc4l: (TS04, RT-PCR) PMID:28012024; (TS04, immunohistochemistry) PMID:28012024
- Supt6: (TS04, immunohistochemistry) PMID:26142281; (TS04, knock-in reporter) PMID:26142281
- Rtcb: (TS05, RT-PCR) PMID:36178098
- Cdca8: (TS04, RT-PCR) PMID:18311593
- Ppia: (TS04, RT-PCR) PMID:28663368
- Mnat1: (TS04, immunohistochemistry) PMID:11387217
- Padi3: (TS04, immunohistochemistry) PMID:27929094
- Gab1: (TS04, RT-PCR) PMID:30154213
- Ddx1: (TS06, immunohistochemistry) PMID:35778392; (TS04, immunohistochemistry) PMID:35778392
- Mir302c: (TS04, RT-PCR) PMID:18710938
- Hesx1: (TS06, RT-PCR) PMID:31761678; (TS04, RT-PCR) PMID:31761678
- Rac1: (TS04, immunohistochemistry) PMID:14697354; (TS04, immunohistochemistry) PMID:33927296
- Fxyd2: (TS04, immunohistochemistry) PMID:9396759
- Hspb1: (TS04, immunohistochemistry) PMID:11774370
- Rbbp7: (TS04, immunohistochemistry) PMID:24317350
- Tnfrsf1a: (TS04, western) PMID:25472042
- Tgfbr2: (TS04, immunohistochemistry) PMID:11675471; (TS04, RT-PCR) PMID:11675471
- H2-D1: (TS04, immunohistochemistry) PMID:9764360
- Prkaa1: (TS04, immunohistochemistry) PMID:25472042; (TS04, western) PMID:25472042
- Cdkn1a: (TS05, northern) PMID:8674108
- Mapk1: (TS04, western) PMID:30111536
- Rian: (TS04, RT-PCR) PMID:26005002
- Cdkn1c: (TS04, immunohistochemistry) PMID:16847348
- Eif2s2: (TS04, RNA in situ) PMID:18500982
- Usp16: (TS04, immunohistochemistry) PMID:35640597; (TS04, RT-PCR) PMID:35640597
- Cxadr (coxsackie virus and adenovirus receptor): (TS05, immunohistochemistry) PMID:27226313; (TS04, immunohistochemistry) PMID:27226313
- Dcaf13 (DDB1 and CUL4 associated factor 13): (TS04, immunohistochemistry) PMID:30111536; (TS04, western) PMID:30111536
- H2az2: (TS04, immunohistochemistry) PMID:39194072
- Cox5b: (TS04, immunohistochemistry) PMID:16291927
- Kansl3: (TS04, RT-PCR) PMID:38769918
- Tap1: (TS04, immunohistochemistry) PMID:9764360
- Crxos: (TS04, RT-PCR) PMID:19800316
- Tead1: (TS04, immunohistochemistry) PMID:18083014
- Obox6 (oocyte specific homeobox 6): (TS04, immunohistochemistry) PMID:37459895
- Nelfb: (TS04, immunohistochemistry) PMID:36577375
- Kcnk4: (TS04, immunohistochemistry) PMID:22419831
- Med28: (TS04, RT-PCR) PMID:26445504
- Prkaa2: (TS04, immunohistochemistry) PMID:25472042; (TS04, western) PMID:25472042
- Hdac3: (TS04, immunohistochemistry) PMID:18501342; (TS04, western) PMID:18501342; 1 more
- Ccnd1: (TS04, immunohistochemistry) PMID:16809773
- Slc16a3: (TS04, immunohistochemistry) PMID:18385447
- Lck: (TS04, immunohistochemistry)
- Mapk14: (TS04, immunohistochemistry) PMID:18083014
- Zfp42: (TS06, RNA in situ) PMID:11839785; (TS05, immunohistochemistry) PMID:38113263; 9 more
- Arid1b: (TS04, immunohistochemistry) PMID:21647563
- Dvl3: (TS04, RT-PCR) PMID:17005174; (TS06, immunohistochemistry) PMID:17005174; 4 more
- Slc9a3: (TS04, immunohistochemistry) PMID:42203519
- Snrpn: (TS04, RT-PCR) PMID:21233130
- Mtch2: (TS04, western) PMID:20436477
- Ttll4: (TS05, immunohistochemistry) PMID:29593216
- Crabp2: (TS04, immunohistochemistry) PMID:34045724
- Gapdh: (TS04, RT-PCR) PMID:18448678
- Fzr1: (TS05, western) PMID:23097041
- Atrx: (TS04, RNA in situ) PMID:26477563
- Map2k6: (TS04, immunohistochemistry) PMID:17214902
- Hinfp: (TS04, knock-in reporter) PMID:19590016
- Pdgfa: (TS04, immunohistochemistry) PMID:1292572
- Tjp2: (TS05, immunohistochemistry) PMID:18817772; (TS04, immunohistochemistry) PMID:18423437; 2 more
- Ccm2: (TS04, immunohistochemistry) PMID:17214902
- Cfl1: (TS04, immunohistochemistry) PMID:19751773
- Rybp: (TS04, immunohistochemistry) PMID:16055728; (TS04, immunohistochemistry) PMID:27081692
- Ubtfl1: (TS04, immunohistochemistry) PMID:19915186
- Ptgis: (TS04, immunohistochemistry) PMID:17328923
- Clcn1: (TS04, RT-PCR) PMID:23115349
- Klf5 (Kruppel-like transcription factor 5): (TS04, RT-PCR) PMID:18653541; (TS04, immunohistochemistry) PMID:26372456; 1 more
- Actb: (TS04, immunohistochemistry) PMID:21778137
- Igf2bp3: (TS05, immunohistochemistry) PMID:16049158
- Gnas: (TS04, RT-PCR) PMID:21233130
- Tex19.1: (TS04, RT-PCR) PMID:18096721
- Ooep: (TS04, western) PMID:18804437
- Stau1: (TS04, immunohistochemistry) PMID:18585410
- Obox1: (TS04, immunohistochemistry) PMID:37459895
- Usp7: (TS04, immunohistochemistry) PMID:37196079
- Mirg: (TS04, RT-PCR) PMID:26005002
- Dab2: (TS04, RT-PCR) PMID:18083160; (TS06, RT-PCR) PMID:18083160; 2 more
- Khdc3 (KH domain containing 3, subcortical maternal complex member): (TS04, western) PMID:18057100; (TS04, RT-PCR) PMID:18057100
- Nr6a1: (TS04, immunohistochemistry) PMID:12493724
- Cst7: (TS04, immunohistochemistry) PMID:20093401
- Trim28: (TS04, immunohistochemistry) PMID:10851139
- Oprd1: (TS04, immunohistochemistry) PMID:24855103
- Arid1a: (TS04, RT-PCR) PMID:18448678; (TS04, immunohistochemistry) PMID:21647563; 1 more
- Toe1: (TS04, immunohistochemistry) PMID:36257135
- Tgfb2: (TS04, immunohistochemistry) PMID:1577201
- Khdrbs1: (TS04, immunohistochemistry) PMID:18321792
- Mta2: (TS04, immunohistochemistry) PMID:20720167
- Nanos1: (TS04, knock-in reporter) PMID:12834871
- Mta1: (TS04, immunohistochemistry) PMID:20720167
- Cpsf6: (TS04, RT-PCR) PMID:36563685; (TS04, immunohistochemistry) PMID:36563685
- Slc19a1: (TS04, western) PMID:27122634
- Padi2: (TS04, immunohistochemistry) PMID:27929094
- Nlrp4f: (TS05, immunohistochemistry) PMID:31575650
- Kcnk2: (TS04, immunohistochemistry) PMID:22419831
- Bhmt: (TS05, immunohistochemistry) PMID:22847001
- Mpzl1: (TS04, immunohistochemistry) PMID:17440960
- Rps6: (TS04, immunohistochemistry) PMID:39461340; (TS05, immunohistochemistry) PMID:39461340; 1 more
- Meg3: (TS04, RT-PCR) PMID:21233130; (TS04, RT-PCR) PMID:26005002
- Surf6: (TS04, immunohistochemistry) PMID:16855206
- H2ac1: (TS05, immunohistochemistry) PMID:24506885
- Igf2: (TS04, RNA in situ) PMID:11260268; (TS04, RT-PCR) PMID:21233130
- Igfbp6: (TS04, RT-PCR) PMID:9093203
- Sumo1: (TS04, immunohistochemistry) PMID:34875212
- Pou5f1: (TS06, immunohistochemistry) PMID:28682643; (TS06, immunohistochemistry) PMID:18814855; 26 more
- Qa2: (TS04, immunohistochemistry) PMID:9764360
- Tnf: (TS04, immunohistochemistry) PMID:25472042; (TS04, western) PMID:25472042
- Fyn (Fyn proto-oncogene, Src family tyrosine kinase): (TS04, immunohistochemistry)
- Znhit1: (TS04, immunohistochemistry) PMID:42083516
- Wwtr1 (WW domain containing transcription regulator 1): (TS04, immunohistochemistry) PMID:19289085
- Khdc1b: (TS04, immunohistochemistry) PMID:20668163
- Mfn2: (TS04, immunohistochemistry) PMID:16083859
- Cripto: (TS04, RNA in situ) PMID:7881126
- Ndufa13: (TS04, immunohistochemistry) PMID:25561158
- Cdkn1b: (TS05, northern) PMID:8674108
- Atm: (TS04, immunohistochemistry) PMID:21593482
- Tsix: (TS04, RT-PCR) PMID:21233130
- Npm1: (TS04, immunohistochemistry) PMID:2100262; (TS04, immunohistochemistry) PMID:30111536
- Dcpp1: (TS04, immunohistochemistry) PMID:16239302
- Ugcg: (TS04, knock-in reporter) PMID:12417405
- Casp3 (caspase 3): (TS06, immunohistochemistry) PMID:35264162; (TS06, immunohistochemistry) PMID:20435031; 2 more
- Gnasas1: (TS04, RT-PCR) PMID:21233130
- Kcnk10: (TS04, immunohistochemistry) PMID:22419831
- H2bc1: (TS05, immunohistochemistry) PMID:24506885
- Npm2: (TS04, immunohistochemistry) PMID:17044029
- Tfap2e: (TS05, RNA in situ) PMID:16672719
- Foxg1: (TS04, immunohistochemistry) PMID:37536505
- Rhox5 (reproductive homeobox 5): (TS04, RNA in situ) PMID:18500982
- Akt1: (TS05, immunohistochemistry) PMID:31190160
- Bmpr1a: (TS05, RT-PCR) PMID:9303341
- Cdx2: (TS06, immunohistochemistry) PMID:26341559; (TS04, immunohistochemistry) PMID:42551436; 11 more
- Fn1: (TS06, immunohistochemistry) PMID:36989113
- Twist1: (TS06, RT-PCR) PMID:23395635
- Tinagl1: (TS05, western) PMID:23021200; (TS04, western) PMID:23021200
- Map2k3: (TS04, immunohistochemistry) PMID:17214902
- Obox2: (TS04, immunohistochemistry) PMID:37459895
- Cmklr2: (TS04, RT-PCR) PMID:24589776; (TS05, RT-PCR) PMID:24589776
- Jup: (TS04, immunohistochemistry) PMID:37419903; (TS05, immunohistochemistry) PMID:37419903
- Lrp2: (TS04, RT-PCR) PMID:18083160; (TS06, RT-PCR) PMID:18083160; 2 more
- Hspa9: (TS04, immunohistochemistry) PMID:7577442
- Dicer1: (TS04, RT-PCR) PMID:24209619
- Ccna1: (TS04, immunohistochemistry) PMID:16809773
- Cdc42: (TS04, immunohistochemistry) PMID:14697354; (TS04, immunohistochemistry) PMID:17154294
- Mir203: (TS04, RT-PCR) PMID:41811946; (TS05, RT-PCR) PMID:41811946
- Celf1: (TS04, knock-in reporter) PMID:17130239
- Oog1: (TS04, RT-PCR) PMID:16580637
- Atf2: (TS04, immunohistochemistry) PMID:18083014
- Aurkb: (TS05, immunohistochemistry) PMID:18337066
- Col4a1: (TS06, immunohistochemistry) PMID:36989113
- Pdgfra: (TS04, immunohistochemistry) PMID:1292572
- Stat3: (TS05, immunohistochemistry) PMID:35264162; (TS04, immunohistochemistry) PMID:9464852
- Gata6os: (TS04, RT-PCR) PMID:26996597
- Tead4: (TS04, RNA in situ) PMID:18083014; (TS04, RT-PCR) PMID:17913785
- Rnf2: (TS04, immunohistochemistry) PMID:35640597
- Atp1a3: (TS04, immunohistochemistry) PMID:10837135
- Tcf15 (transcription factor 15): (TS06, RT-PCR) PMID:23395635; (TS06, RNA in situ) PMID:23395635
- Sox17 (SRY (sex determining region Y)-box 17): (TS04, immunohistochemistry) PMID:37419903; (TS05, immunohistochemistry) PMID:37419903
- Ddb1: (TS04, western) PMID:30111536
- Adipor2: (TS04, immunohistochemistry) PMID:20663797
- Rhoa: (TS04, immunohistochemistry) PMID:14697354
- Cox5a: (TS04, immunohistochemistry) PMID:16291927
- Bzw1: (TS04, immunohistochemistry) PMID:36333315
- Fgfr3: (TS04, RT-PCR) PMID:9771645; (TS04, immunohistochemistry) PMID:11071758
- Dnmt3b: (TS04, RT-PCR) PMID:21233130; (TS04, immunohistochemistry) PMID:23293288; 3 more
- Sco2 (SCO2 cytochrome c oxidase assembly protein): (TS04, immunohistochemistry) PMID:20864674
- Tjp1: (TS04, immunohistochemistry) PMID:11025210; (TS04, immunohistochemistry) PMID:11071758; 3 more
- Wee1: (TS04, RT-PCR) PMID:21454751
- Pkd1: (TS04, RNA in situ) PMID:10781953
- Rad21: (TS04, immunohistochemistry) PMID:40804526
- Nelfcd: (TS04, immunohistochemistry) PMID:36577375
- T: (TS04, RT-PCR) PMID:31107948
- Smchd1: (TS05, RT-PCR) PMID:29900695; (TS05, knock-in reporter) PMID:33186096; 1 more
- Dnaaf2: (TS04, RT-PCR) PMID:31107948
- Nucleolin: (TS04, immunohistochemistry) PMID:2100262
- Otx2: (TS05, immunohistochemistry) PMID:27292645
- Igf2bp1: (TS05, immunohistochemistry) PMID:16049158
- Dppa3: (TS04, immunohistochemistry) PMID:14654002; (TS04, RNA in situ) PMID:18500982
- Ube2q1: (TS04, RT-PCR) PMID:23108111
- Pramel6: (TS04, RNA in situ) PMID:18500982
- Peg3 (paternally expressed 3): (TS04, RT-PCR) PMID:21233130
- Pkmyt1: (TS04, RT-PCR) PMID:21454751
- Ctnnd1: (TS06, RT-PCR) PMID:17005174; (TS04, RT-PCR) PMID:17005174
- Hck: (TS04, immunohistochemistry)
- Ctcf: (TS04, immunohistochemistry) PMID:40804526; (TS04, immunohistochemistry) PMID:25918552
- Slc39a6: (TS04, immunohistochemistry) PMID:25143461
- Lrpap1: (TS06, RT-PCR) PMID:18083160; (TS04, RT-PCR) PMID:18083160
- Tardbp: (TS04, immunohistochemistry) PMID:20040602; (TS04, immunohistochemistry) PMID:20014337
- Gata6: (TS05, RNA in situ) PMID:35264162; (TS04, immunohistochemistry) PMID:39461340; 9 more
- Aurka: (TS04, immunohistochemistry) PMID:18345035; (TS04, immunohistochemistry) PMID:18801727
- B2m: (TS04, immunohistochemistry) PMID:9764360
- Tgfb3: (TS04, immunohistochemistry) PMID:1577201
- H2az1: (TS04, RT-PCR) PMID:28663368; (TS04, immunohistochemistry) PMID:39194072
- Smc3: (TS04, immunohistochemistry) PMID:40804526
- Ncam1: (TS05, immunohistochemistry) PMID:15919778; (TS04, immunohistochemistry) PMID:15919778
- Adipoq (adiponectin, C1Q and collagen domain containing): (TS04, western) PMID:25472042; (TS04, immunohistochemistry) PMID:25472042
- Tppp3: (TS05, immunohistochemistry) PMID:29901777
- Peg10 (paternally expressed 10): (TS04, RT-PCR) PMID:21233130
- Hspg2: (TS05, immunohistochemistry) PMID:9142982; (TS04, RNA in situ) PMID:9142982; 1 more
- Sumo3: (TS04, immunohistochemistry) PMID:34875212
- Bend3: (TS04, immunohistochemistry) PMID:35974030; (TS06, immunohistochemistry) PMID:35974030
- Brca1: (TS05, northern) PMID:8674108
- Smad2: (TS04, immunohistochemistry) PMID:42551436
- Rbbp4: (TS04, immunohistochemistry) PMID:25788661
- Ttll1 (tubulin tyrosine ligase-like 1): (TS05, immunohistochemistry) PMID:29593216
- Aatf: (TS04, knock-in reporter) PMID:11071758
- Smad3: (TS04, immunohistochemistry) PMID:42551436
- Snai1: (TS04, immunohistochemistry) PMID:25092544
- Rad51 (RAD51 recombinase): (TS04, immunohistochemistry) PMID:26876348
- Eftud2: (TS04, immunohistochemistry) PMID:39194072
- Bsg: (TS04, immunohistochemistry) PMID:18385447
- L3mbtl2: (TS04, immunohistochemistry) PMID:27081692
- Zfp830: (TS04, immunohistochemistry) PMID:15988037
- Cdh1: (TS06, immunohistochemistry) PMID:23728800; (TS04, immunohistochemistry) PMID:17913785; 14 more
- Bcl3 (B cell leukemia/lymphoma 3): (TS05, immunohistochemistry) PMID:26303070
- Tle6: (TS04, western) PMID:18804437
- Gmnn: (TS04, RT-PCR) PMID:22335560; (TS04, immunohistochemistry) PMID:16847348
- Dnmt1: (TS04, RT-PCR) PMID:21233130; (TS04, immunohistochemistry) PMID:18221528; 3 more
- Wdr82: (TS04, immunohistochemistry) PMID:21123813
- Ptk2b: (TS04, immunohistochemistry) PMID:27086609; (TS05, immunohistochemistry) PMID:27086609
- Pias4: (TS04, immunohistochemistry) PMID:17991485
- Nipbl: (TS04, immunohistochemistry) PMID:40804526
- Nelfa: (TS04, immunohistochemistry) PMID:36577375
- Ghr: (TS04, immunohistochemistry) PMID:9144201
- Ocln: (TS04, immunohistochemistry) PMID:11071758; (TS04, immunohistochemistry) PMID:18817772; 1 more
- Adra2c: (TS04, immunohistochemistry) PMID:17636168; (TS04, RT-PCR) PMID:17636168
- Tgfbr1 (transforming growth factor, beta receptor I): (TS04, RT-PCR) PMID:11675471; (TS04, immunohistochemistry) PMID:11675471
- Clcn3: (TS04, RT-PCR) PMID:23115349
- Zdbf2: (TS05, RT-PCR) PMID:24589776; (TS04, RNA in situ) PMID:24589776; 1 more
- Lnx2: (TS05, RT-PCR) PMID:36674899
- Dnmt3a: (TS04, RT-PCR) PMID:21233130; (TS05, RT-PCR) PMID:35858425; 1 more
- Platr4: (TS05, RT-PCR) PMID:36347239
- Igfbp1: (TS04, RT-PCR) PMID:9093203
- Trp53: (TS05, northern) PMID:8674108
- Rlim: (TS05, immunohistochemistry) PMID:38113263; (TS04, immunohistochemistry) PMID:38113263
- Yes1 (YES proto-oncogene 1, Src family tyrosine kinase): (TS04, immunohistochemistry)
- Actg1: (TS04, immunohistochemistry) PMID:21778137
- Ep300: (TS04, immunohistochemistry) PMID:39080296; (TS04, RT-PCR) PMID:41811946; 1 more
- Mbd3: (TS05, immunohistochemistry) PMID:17287250; (TS05, immunohistochemistry) PMID:17708683
- Cat: (TS04, immunohistochemistry) PMID:18385447
- Krt18: (TS04, RT-PCR) PMID:21233130
- Map3k3: (TS04, immunohistochemistry) PMID:17214902
- Casp9: (TS06, immunohistochemistry) PMID:25516968
- Krt8: (TS04, immunohistochemistry) PMID:18067887; (TS04, RT-PCR) PMID:21233130; 2 more
- Plet1: (TS04, RT-PCR) PMID:27121762
- Obox3: (TS04, immunohistochemistry) PMID:37459895
- Gins1: (TS04, immunohistochemistry) PMID:16287864
- Elavl2: (TS04, immunohistochemistry) PMID:15237213
- Slc39a10: (TS04, immunohistochemistry) PMID:25143461
- Skp2: (TS04, RNA in situ) PMID:18500982
- Mir302b: (TS04, RT-PCR) PMID:18710938
- Iws1: (TS04, RT-PCR) PMID:30208029
- Actr3: (TS04, immunohistochemistry) PMID:18035060
- Bmpr2 (bone morphogenetic protein receptor type 2): (TS05, RT-PCR) PMID:9303341
- Xist: (TS04, RNA in situ) PMID:26477563; (TS04, RT-PCR) PMID:21233130
- Hmgb1: (TS04, immunohistochemistry) PMID:9767109; (TS04, immunohistochemistry) PMID:17290427; 1 more
- Fgr: (TS04, immunohistochemistry)
- Pard6b: (TS05, immunohistochemistry) PMID:33127892
- Xbp1: (TS05, western) PMID:22808162; (TS05, RT-PCR) PMID:22808162; 1 more
- Atp1b2: (TS04, immunohistochemistry) PMID:10837135
- Eras: (TS04, RT-PCR) PMID:26269429
- Igfbp2: (TS04, RT-PCR) PMID:9093203
- Alkbh8: (TS04, RT-PCR) PMID:39280612
- Src: (TS04, immunohistochemistry)
- E2f6 (E2F transcription factor 6): (TS05, RT-PCR) PMID:34117224
- Itga6: (TS04, RT-PCR) PMID:8081870; (TS04, immunohistochemistry) PMID:8081870
- Ltf: (TS04, immunohistochemistry) PMID:10098524
- Atf1: (TS04, RT-PCR) PMID:19776387; (TS04, immunohistochemistry) PMID:19776387
- Yaf2: (TS04, immunohistochemistry) PMID:27081692
- Cpsf7: (TS04, RT-PCR) PMID:36563685; (TS04, immunohistochemistry) PMID:36563685
- Crebzf: (TS04, immunohistochemistry) PMID:24325733; (TS04, RT-PCR) PMID:24325733
- Cst3: (TS04, immunohistochemistry) PMID:20093401
- Hdac1: (TS04, western) PMID:18501342; (TS04, RT-PCR) PMID:18501342; 2 more
- Igf2r: (TS04, knock-in reporter) PMID:9076684
- Cnih2: (TS05, RT-PCR) PMID:10022955
- Adipor1: (TS04, immunohistochemistry) PMID:20663797
- Lep: (TS04, immunohistochemistry) PMID:9464852
- Cgn: (TS04, immunohistochemistry) PMID:11025210
- Camk2d (calcium/calmodulin-dependent protein kinase II, delta): (TS04, RT-PCR) PMID:19776387
- Podxl: (TS06, immunohistochemistry) PMID:36989113
- Brd4: (TS04, immunohistochemistry) PMID:25146928; (TS06, immunohistochemistry) PMID:35264162; 1 more
- Kcnk3: (TS04, immunohistochemistry) PMID:22419831
- Myh9: (TS04, RT-PCR) PMID:33871354; (TS04, immunohistochemistry) PMID:33871354
- Nlrp2: (TS04, immunohistochemistry) PMID:28630100
- Fgfr1 (fibroblast growth factor receptor 1): (TS04, RT-PCR) PMID:9771645; (TS04, immunohistochemistry) PMID:11071758
- Dnmt3l: (TS05, immunohistochemistry) PMID:23293288; (TS04, immunohistochemistry) PMID:23293288; 3 more
- Slc9a1: (TS04, immunohistochemistry) PMID:42203519
- Igf2bp2: (TS05, immunohistochemistry) PMID:16049158
- Crebbp: (TS04, RT-PCR) PMID:41811946
- Tfcp2l1: (TS06, RNA in situ) PMID:11839785; (TS05, RNA in situ) PMID:11839785; 1 more
- Igfbp4: (TS04, RT-PCR) PMID:9093203
- Atr (ataxia telangiectasia and Rad3 related): (TS04, immunohistochemistry) PMID:21593482
- Mir302a: (TS04, RT-PCR) PMID:18710938
- Crebrf: (TS04, immunohistochemistry) PMID:23400243; (TS05, immunohistochemistry) PMID:23400243

Structure: blastocyst
Identifier: EMAPA:36035
Parent terms: part of conceptus; part of blastocyst-stage conceptus
Child terms with annotated genes: inner cell mass (905); blastocoelic cavity (2); trophectoderm (807); epiblast (183); primitive endoderm (224); parietal endoderm (90)
